Reticulate acropigmentation of Kitamura ORPHA:178307
Homo sapiens, Enrichr library Orphanet Augmented 2021

Set type: genes associated with a disease
Resource: http://www.orphadata.org/

Genes (101):
ACAP2 ACTR3 ADAM10 ADAM17 AP3B1 AQR ARFGEF1 ASCC3 ATP11B BACH1 C1GALT1 CD46 CDC50A CDC73 CHM CPD DDX3X DENND4C DNAJB14 DPP8 EDEM3 ERBIN EXOC5 FAM91A1 FNDC3A
FNDC3B FRYL GOLM2 HERC4 HPS3 IQGAP1 ITCH MAN2A1 MARCHF7 MINDY2 MOB1A OSBPL8 PAPOLA PDS5A PHF20L1 PIKFYVE PKN2 POLK PPIP5K2 PPP1R12A PPP4R3B PTAR1 PTBP3 RAB8B RNF111
ROCK1 RP2 RSPRY1 SACM1L SCAF11 SCYL2 SEL1L SETX SLC30A7 SLC35A5 SMC5 SNX13 SNX14 SP3 SSR1 STAM2 STT3B STXBP3 TAOK1 TASOR TBC1D23 TMEM87B TMF1 TMOD3 TMX3
TNPO1 TPP2 TRAM1 TRAPPC11 TRAPPC8 TRIP12 TRPM7 UBA6 UBR1 UGGT1 UHMK1 USP34 VCPIP1 VPS13C VPS41 VPS4B WAPL WASHC4 WDFY1 WDR11 XRN1 YTHDF3 ZDHHC20 ZFYVE16 ZNF148
ZNF654
